Relations of Homo sapiens LYPD2 in curated interaction databases, through Pathway Commons

LYPD2 interacts with ADAM9 (BioGRID) [PMID 33961781]; ARSB (BioGRID) [PMID 33961781]; CARS2 (BioGRID) [PMID 33961781]; GLB1L (BioGRID) [PMID 33961781]; LONP2 (BioGRID) [PMID 33961781]; PLXNA2 (BioGRID) [PMID 33961781]; POU4F2 (IntAct/BioGRID) [PMID 32296183]; TMEM132A (BioGRID) [PMID 33961781].